Organism: Danio rerio
Source: ZFIN single-gene phenotypes, by affected structure or process
Aspect: zebrafish anatomy

Genes whose perturbation gives this phenotype (3):
- rfc5 (replication factor C (activator 1) 5): (decreased amount) rfc5<ck171a/ck171a> ZDB-PUB-241008-4
- fmr1 (fragile X messenger ribonucleoprotein 1): (calcium ion transport into cytosol increased occurrence) fmr1<hu2787/hu2787>; jf7Tg/jf7Tg ZDB-PUB-201002-82
- rfc2 (replication factor C (activator 1) 2): (decreased amount) rfc2<ck179a/ck179a> ZDB-PUB-241008-4

Phenotype: torus semicircularis
Multi-tissue structure that is part of the midbrain and develops from the alar plate. The torus semicircularis is located dorsal to the lateral tegmentum where it extends into the medial tectal ventricle and receives ascending sensory octavolateralis input.
Identifier: ZFA:0000599
Synonyms: semicircular torus
Parent terms: is a anatomical entity; is a multi-tissue structure; part of midbrain
